# PMC2673912__F6

Organism: Homo sapiens
Source: Harmonizome dataset PFOCR Pathway Figure Associations 2024
Set type: pathway
Association: protein-pathway associations extracted from figures in published literature
Measurement: association by literature curation

Activin Modulates the Transcriptional Response of LBT2 Cells to Gonadotropin-Releasing Hormone and Alters Cellular Proliferation (Pathway Figure Optical Character Recognition, )

Genes (20):
APC, ATM, BRCA1, BUB1, CDC20, CDC25A, CDH1, CDK1, CDK2, CDR2, FANCG, GADD45A, GTSE1, MDM2, ORC1, PLK1, RAD50, RELA, TCP1, VEGFA

Study: PMC2673912
Link: https://pfocr.wikipathways.org/figures/PMC2673912__F6.html
